nucleoside monophosphate catabolic process
Homo sapiens, Harmonizome dataset GO Biological Process Annotations 2015

The chemical reactions and pathways resulting in the breakdown of a nucleoside monophosphate, a compound consisting of a nucleobase linked to a deoxyribose or ribose sugar esterified with phosphate on the sugar. (Gene Ontology, GO_0009125)

Link: http://amigo.geneontology.org/amigo/term/GO:0009125
Set type: biological process

Genes (8):
AMPD3, DNPH1, HPRT1, NT5C1A, NT5E, NT5M, NUDT9, PRTFDC1
